Organism: Homo sapiens
Source: Enrichr library Enrichr Users Contributed Lists 2020
Set type: gene lists contributed by users
Resource: https://maayanlab.cloud/Enrichr

Up-regulated or higher (83):
- A2M (alpha-2-macroglobulin)
- AGT (angiotensinogen)
- ANXA1 (annexin A1)
- ANXA2 (annexin A2)
- ANXA2P2 (annexin A2 pseudogene 2)
- ANXA3 (annexin A3)
- ANXA4 (annexin A4)
- ASS1 (argininosuccinate synthase 1)
- C4A (complement C4A (Chido/Rodgers blood group))
- C4B (complement C4B (Chido/Rodgers blood group))
- C4B_2 (complement component 4B (Chido/Rodgers blood group), copy 2)
- C9 (complement C9)
- CA1 (carbonic anhydrase 1)
- CBR1 (carbonyl reductase 1)
- CD177 (CD177 molecule)
- CD55 (CD55 molecule (Cromer blood group))
- CDH15 (cadherin 15)
- CFHR1 (complement factor H related 1)
- CFHR2 (complement factor H related 2)
- CFL1 (cofilin 1)
- COL18A1 (collagen type XVIII alpha 1 chain)
- CPQ (carboxypeptidase Q)
- CSF1 (colony stimulating factor 1)
- CTBS (chitobiase)
- DPT (dermatopontin)
- EEF1A1 (eukaryotic translation elongation factor 1 alpha 1)
- EEF1A1P5 (eukaryotic translation elongation factor 1 alpha 1 pseudogene 5)
- ENDOD1 (endonuclease domain containing 1)
- ENPEP (glutamyl aminopeptidase)
- FAM3C (FAM3 metabolism regulating signaling molecule C)
- FCGBP (Fc gamma binding protein)
- FGG (fibrinogen gamma chain)
- FTL (ferritin light chain)
- GDI2 (GDP dissociation inhibitor 2)
- GPRC5C (G protein-coupled receptor class C group 5 member C)
- GUSB (glucuronidase beta)
- HAVCR2 (hepatitis A virus cellular receptor 2)
- HEXA (hexosaminidase subunit alpha)
- HP (haptoglobin)
- HPR (haptoglobin-related protein)
- HRG (histidine rich glycoprotein)
- HSPA5 (heat shock protein family A (Hsp70) member 5)
- IGFBP2 (insulin like growth factor binding protein 2)
- IGHA1 (immunoglobulin heavy constant alpha 1)
- IGHA2 (immunoglobulin heavy constant alpha 2 (A2m marker))
- IGKC (immunoglobulin kappa constant)
- IGKV1-12 (immunoglobulin kappa variable 1-12)
- IGKV1-33 (immunoglobulin kappa variable 1-33)
- IGKV1-8 (immunoglobulin kappa variable 1-8)
- IGKV1D-33 (immunoglobulin kappa variable 1D-33)
- IGKV1D-43 (immunoglobulin kappa variable 1D-43)
- IGKV1D-8 (immunoglobulin kappa variable 1D-8)
- IGKV1OR2-108 (immunoglobulin kappa variable 1/OR2-108 (non-functional))
- IGLL1 (immunoglobulin lambda like polypeptide 1)
- IGLL5 (immunoglobulin lambda like polypeptide 5)
- KLK1 (kallikrein 1)
- KRT14 (keratin 14)
- KRT6A (keratin 6A)
- KRT6B (keratin 6B)
- KRT6C (keratin 6C)
- LCP1 (lymphocyte cytosolic protein 1)
- LGALS3 (galectin 3)
- LYVE1 (lymphatic vessel endothelial hyaluronan receptor 1)
- LYZ (lysozyme)
- MMRN2 (multimerin 2)
- ORM1 (orosomucoid 1)
- ORM2 (orosomucoid 2)
- PAPPA2 (pappalysin 2)
- PCOLCE2 (procollagen C-endopeptidase enhancer 2)
- PDCD6IP (programmed cell death 6 interacting protein)
- PEBP4 (phosphatidylethanolamine binding protein 4)
- PFN1 (profilin 1)
- PGAM1 (phosphoglycerate mutase 1)
- PGAM4 (phosphoglycerate mutase family member 4)
- PPIA (peptidylprolyl isomerase A)
- PPIB (peptidylprolyl isomerase B)
- PRG2 (proteoglycan 2, pro eosinophil major basic protein)
- RTN4RL2 (reticulon 4 receptor like 2)
- SDCBP (syndecan binding protein)
- SERPINB3 (serpin family B member 3)
- SERPINB4 (serpin family B member 4)
- SH3BGRL3 (SH3 domain binding glutamate rich protein like 3)
- TUBA1B (tubulin alpha 1b)

Set: Hashimoto, 1.2 fold
